16951191-Table2
Homo sapiens, Harmonizome dataset GeneSigDB Published Gene Signatures

Study: PMID:16951191
Link: http://genesigdb.org/genesigdb/signaturedetail.jsp?signatureId=16951191-Table2
Set type: PubMedID
Association: gene-PubMedID associations by PubMedID of publication reporting gene signature
Measurement: association by data aggregation

Genes (36):
AMIGO2, BARD1, BLM, BMP7, CAV1, CAV2, CCNA2, CCND1, CRABP2, CXCL12, ECT2, ENTPD5, FGFR3, G6PD, GPER1, GREB1, HMMR, IRS1, LYPD3, MAFB, MALAT1, MSX2, MYB, MYBL1, NAT1,
PBX3, PDLIM2, PHLDA2, PIK3R1, PTTG1, RET, SFN, SPDEF, TFF3, TOB1, VAV3
